GO term: metanephric glomerular mesangial cell proliferation involved in metanephros development
Species: Canis lupus familiaris
Database: Gene Ontology annotations
Description: The multiplication or reproduction of glomerular mesangial cells in the metanephros, resulting in the expansion of the population.
Identifier: GO:0072262
Parent terms: is a glomerular mesangial cell proliferation; is a cell proliferation involved in metanephros development; part of metanephric glomerular mesangium development
Aspect: biological process
Evidence codes: IEA electronic annotation

Genes annotated directly (1):
- PDGFRB (platelet derived growth factor receptor beta): involved in, IEA
